# Oocyte meiosis

Organism: Mus musculus
Source: miEAA, KEGG mature

microRNAs (195):
mmu-let-7b-5p, mmu-miR-105, mmu-miR-106b-5p, mmu-miR-1192, mmu-miR-1195, mmu-miR-1199-5p, mmu-miR-122-5p, mmu-miR-124-3p, mmu-miR-125a-5p, mmu-miR-125b-5p, mmu-miR-129-1-3p, mmu-miR-129-2-3p, mmu-miR-129-5p, mmu-miR-133a-3p, mmu-miR-136-5p, mmu-miR-139-5p, mmu-miR-140-5p, mmu-miR-141-3p, mmu-miR-142a-3p, mmu-miR-142a-5p, mmu-miR-145a-5p, mmu-miR-146a-3p, mmu-miR-146a-5p, mmu-miR-146b-5p, mmu-miR-148a-3p,
mmu-miR-148b-3p, mmu-miR-149-5p, mmu-miR-150-5p, mmu-miR-152-3p, mmu-miR-155-5p, mmu-miR-15a-5p, mmu-miR-16-5p, mmu-miR-17-5p, mmu-miR-181a-5p, mmu-miR-182-5p, mmu-miR-185-5p, mmu-miR-187-3p, mmu-miR-188-3p, mmu-miR-1894-5p, mmu-miR-18a-5p, mmu-miR-190a-5p, mmu-miR-1912-3p, mmu-miR-1931, mmu-miR-1946a, mmu-miR-1950, mmu-miR-195a-5p, mmu-miR-1964-5p, mmu-miR-199a-5p, mmu-miR-19b-3p, mmu-miR-1a-3p,
mmu-miR-200b-3p, mmu-miR-200c-3p, mmu-miR-206-3p, mmu-miR-207, mmu-miR-20a-5p, mmu-miR-219a-5p, mmu-miR-22-3p, mmu-miR-223-3p, mmu-miR-24-3p, mmu-miR-25-3p, mmu-miR-26a-5p, mmu-miR-290a-5p, mmu-miR-291a-3p, mmu-miR-292a-5p, mmu-miR-294-3p, mmu-miR-295-3p, mmu-miR-296-3p, mmu-miR-297a-5p, mmu-miR-297b-3p, mmu-miR-298-5p, mmu-miR-29a-3p, mmu-miR-29b-3p, mmu-miR-301b-3p, mmu-miR-302a-3p, mmu-miR-302b-3p,
mmu-miR-302d-3p, mmu-miR-3057-3p, mmu-miR-3060-3p, mmu-miR-3064-5p, mmu-miR-3065-5p, mmu-miR-3067-5p, mmu-miR-3085-3p, mmu-miR-3087-3p, mmu-miR-3089-5p, mmu-miR-3090-5p, mmu-miR-3097-3p, mmu-miR-3098-3p, mmu-miR-3099-3p, mmu-miR-30a-5p, mmu-miR-30b-5p, mmu-miR-30c-5p, mmu-miR-30d-5p, mmu-miR-30e-5p, mmu-miR-3105-3p, mmu-miR-32-5p, mmu-miR-324-3p, mmu-miR-329-3p, mmu-miR-335-3p, mmu-miR-340-5p, mmu-miR-342-3p,
mmu-miR-343, mmu-miR-344d-3p, mmu-miR-344e-3p, mmu-miR-344f-5p, mmu-miR-346-3p, mmu-miR-346-5p, mmu-miR-3470a, mmu-miR-3471, mmu-miR-3473a, mmu-miR-3473c, mmu-miR-3473d, mmu-miR-34a-5p, mmu-miR-34b-5p, mmu-miR-34c-5p, mmu-miR-362-3p, mmu-miR-362-5p, mmu-miR-363-3p, mmu-miR-367-3p, mmu-miR-377-3p, mmu-miR-378a-3p, mmu-miR-380-3p, mmu-miR-384-5p, mmu-miR-3966, mmu-miR-410-3p, mmu-miR-425-5p,
mmu-miR-449a-5p, mmu-miR-449b, mmu-miR-449c-5p, mmu-miR-451a, mmu-miR-466a-3p, mmu-miR-466d-3p, mmu-miR-466d-5p, mmu-miR-466e-3p, mmu-miR-466g, mmu-miR-466h-5p, mmu-miR-466i-3p, mmu-miR-466i-5p, mmu-miR-466j, mmu-miR-466k, mmu-miR-466l-3p, mmu-miR-466l-5p, mmu-miR-466m-3p, mmu-miR-466m-5p, mmu-miR-466n-3p, mmu-miR-466n-5p, mmu-miR-466o-3p, mmu-miR-467f, mmu-miR-467g, mmu-miR-494-3p, mmu-miR-495-3p,
mmu-miR-497a-5p, mmu-miR-499-5p, mmu-miR-503-5p, mmu-miR-5101, mmu-miR-5110, mmu-miR-5114, mmu-miR-5127, mmu-miR-5135, mmu-miR-532-3p, mmu-miR-541-5p, mmu-miR-544-5p, mmu-miR-546, mmu-miR-574-5p, mmu-miR-590-3p, mmu-miR-664-3p, mmu-miR-665-3p, mmu-miR-669b-5p, mmu-miR-669g, mmu-miR-669m-3p, mmu-miR-669m-5p, mmu-miR-672-5p, mmu-miR-674-5p, mmu-miR-679-3p, mmu-miR-681, mmu-miR-683,
mmu-miR-692, mmu-miR-694, mmu-miR-706, mmu-miR-709, mmu-miR-717, mmu-miR-743a-3p, mmu-miR-743b-3p, mmu-miR-758-3p, mmu-miR-760-5p, mmu-miR-7b-5p, mmu-miR-802-5p, mmu-miR-804, mmu-miR-876-5p, mmu-miR-881-3p, mmu-miR-882, mmu-miR-883b-5p, mmu-miR-9-5p, mmu-miR-92a-3p, mmu-miR-92b-3p, mmu-miR-96-3p
